Organism: Homo sapiens
Source: ChEA3 tissue library, osteoblast
Content: genes co-expressed with the factor in samples of this tissue

Co-expressed genes (300):
CCDC47, JRKL, SMG7, USP7, MBTPS2, PDPK1, UBQLN2, MPRIP, SEC24B, PRDM2, GOLIM4, RNF111, TGOLN2, UTP14C, MTPN, ZDHHC5, FAM120B, YWHAG, RRBP1, MORC2, UBE2Q1, SPRYD3, CDC42BPB, POFUT1, ATRN,
ZNF41, KLHDC10, SRPRA, YY2, SYNJ1, RAB6A, TFCP2, HSPA5, NFYA, ATP11A, ATOSB, GSPT2, VKORC1L1, VANGL1, FKBP15, GALNT2, WIZ, GPATCH8, ANO6, ANKRD52, NAV1, AMMECR1L, GPAT4, OCRL, SLC41A1,
RUSC2, CALU, LMLN, ANKRD11, FN1, GPR107, OSBP, PICALM, SEC61A1, IPO13, SEC63, CLCN3, STIMATE, ACVR1, ZNF155, CSRNP2, ATG9A, SEC24D, EDEM3, NOMO1, LRP12, RHBDD1, ZNF827, RNF6, SLC39A6,
LRRFIP1P1, CEP104, ENTPD4, ZNF275, XXYLT1, STT3A, FICD, ATF7, ARCN1, NEMF, PCGF3, CHMP7, ANO10, PAFAH2, TMEM181, EIF4G3, IKZF4, YAP1, ELMOD2, CUX1, ATP2B4, PLPPR2, VPS37A, PTPN21, TM9SF3,
KLF6, SYVN1, BCL9, WDR47, ZMPSTE24, NDEL1, FAM171A1, KLHL20, TOM1L2, BACE1, PRRC2C, CAMKK2, FUBP3, ZDHHC9, GCC1, ARL8A, RBAK, RPN2, TMEM131, PUM2, RAB10, NFE2L1, PRKAB2, BICD2, GIT2,
RPRD2, RBBP6, TADA2B, GOLGA1, CYB561D1, ZNF532, GALNT18, ELP1, AMMECR1, OTUD4, SLC35B4, FAM168B, RGPD6, GARS1, ARF6, BICD1, TMEM254, JKAMP, HIPK1, CHST3, SEC16A, RAB1A, INHBA, PAK2, MAP4K5,
ENTPD5, HOMER1, EPRS1, GOLGA2, PPP2R5B, FAM120A, MTMR9, SPEN, NCOA6, ARMCX2, AREL1, AADAT, UBE3C, C11orf24, LRRFIP1, C8orf48, MAGEE1, MED14, MTDH, UBA5, SS18L1, GNB1, SLC39A7, DLGAP4, FAM3C2P,
GRB10, PDIA3, IARS2, SPRED2, ASAH2, FKBP14, FAM3C, STX2, AP1G1, ATXN1L, SGCB, SYPL1, LANCL3, MAP9, YME1L1, CKAP4, NPTN, EXTL3, FOXJ2, RAB11FIP5, STC2, ZNF146, EMC1, TMED7-TICAM2, USP47,
ABCB10, AKAP11, ERLIN2, GALNT4, TECTA, KMT2D, TMX3, ARL2BP, ZNF134, RP4-740C4.5, TPRG1L, SPRY3, KIAA0232, RNF216, TMEM184B, OXSR1, DAGLA, TXNDC5, CSGALNACT2, GPX8, E2F3, PTP4A1, KIF1B, SEC16B, NAP1L3,
ERC1, MBLAC2, SLAIN2, LOXL2, NARS1, ATP10A, PAFAH1B1, WIPF2, SLC35E1, TFRC, PLBD2, KMT5A, PPP2R5E, TOR1B, FKTN, TBC1D9B, WWC2, PABPC5, ZNF217, PRKACB, POFUT2, CLSTN1, SH3RF1, NDST1, IGSF8,
SBDS, NCBP2, WAC, ATP6AP2, GLYR1, PRDM10, EIF4G1, MON1B, DPY19L1, PVR, DNAJC3, ROCK1, GFPT1, ZFP69, MMGT1, SSR1, RP4-657E11.10, STK39, REP15, ZNF30, BET1L, QSOX1, ZMYND11, ZNF625-ZNF20, IPPK,
CCIN, N4BP1, SPARC, YTHDF3, ERLEC1, NCDN, CHSY1, FAM234A, HSP90B1, SEC24A, TYW1, KIF21A, ALKBH8, ZNF542P, ZNF596, NLRX1, MAPRE3, PIK3CB, BMPR2, MED1, IBTK, VLDLR, ZFP69B, UBP1, SETD5

Transcription factor: MTF1 (metal regulatory transcription factor 1)
